hereditary spastic paraplegia 43
Drosophila melanogaster, Alliance of Genome Resources disease annotations

A hereditary spastic paraplegia that has material basis in mutation in the C19ORF12 gene on chromosome 19q12.

Identifier: DOID:0110795
Synonyms: autosomal recessive spastic paraplegia 43; autosomal recessive spastic paraplegia type 43; SPG43
Parent terms: is a autosomal recessive disease; is a hereditary spastic paraplegia
Evidence codes: IEA electronic annotation

Associated genes (2):
- CG3740 (uncharacterized protein): implicated via orthology, IEA based on C19orf12 (Hsa)
- Nazo (nazo): implicated via orthology, IEA based on C19orf12 (Hsa)
